Organism: Rattus norvegicus
Source: Gene Ontology annotations
Aspect: biological process
Evidence codes: ISO sequence orthology

Genes annotated directly (2):
- Cblc (Cbl proto-oncogene C): acts upstream of or within, ISO
- Cd2ap (CD2-associated protein): acts upstream of or within, ISO

Further genes annotated to more specific terms (3):
- Pitx3 (paired-like homeodomain 3)
- Rap1gap (Rap1 GTPase-activating protein)
- Hoxc4 (homeo box C4)

GO term: response to glial cell derived neurotrophic factor
Any process that results in a change in state or activity of a cell or an organism (in terms of movement, secretion, enzyme production, gene expression, etc.) as a result of a glial cell derived neurotrophic factor stimulus.
Identifier: GO:1990790
Synonyms: response to astrocyte-derived trophic factor; response to ATF; response to GDNF
Parent terms: is a response to growth factor
Child terms with annotated genes: cellular response to glial cell derived neurotrophic factor (3)
